Organism: Homo sapiens
Source: miEAA, miRTarBase mature

microRNAs (46):
hsa-miR-496, hsa-miR-3612, hsa-miR-3190-5p, hsa-miR-1247-3p, hsa-miR-6787-3p, hsa-miR-4755-3p, hsa-miR-4273, hsa-miR-4435, hsa-miR-6793-3p, hsa-miR-1827, hsa-miR-1303, hsa-miR-676-5p, hsa-miR-122b-3p, hsa-miR-193b-5p, hsa-miR-4774-5p, hsa-miR-21-3p, hsa-miR-6736-3p, hsa-miR-216a-5p, hsa-miR-186-5p, hsa-miR-5681b, hsa-miR-5580-5p, hsa-miR-455-3p, hsa-miR-4687-3p, hsa-miR-2117, hsa-miR-411-5p,
hsa-miR-3162-3p, hsa-miR-4327, hsa-miR-1292-3p, hsa-miR-130b-5p, hsa-miR-302b-5p, hsa-miR-7156-5p, hsa-miR-3938, hsa-miR-4662a-3p, hsa-miR-26b-3p, hsa-miR-99b-3p, hsa-miR-6832-5p, hsa-miR-1910-3p, hsa-miR-6883-3p, hsa-miR-302d-5p, hsa-miR-483-5p, hsa-miR-650, hsa-miR-129-5p, hsa-miR-6516-5p, hsa-miR-6757-3p, hsa-miR-197-3p, hsa-miR-6511a-5p

microRNA set: ZNF793
